Organism: Homo sapiens
Source: Harmonizome dataset DGIdb Drug Targets 2026
Set type: drug
Association: protein-drug associations by data aggregation and curation
Measurement: association by data aggregation

Genes (3):
- CYSLTR1 (cysteinyl leukotriene receptor 1)
- HSD17B10 (hydroxysteroid 17-beta dehydrogenase 10)
- CYP3A4 (cytochrome P450 family 3 subfamily A member 4)

Gene set: CINALUKAST
2,2-Diethylsuccinanilic acid substituted at a meta- position by an (E)-2-(4-cyclobutyl-1,3-thiazol-2-yl)ethenyl group. It selectively antagonizes leukotriene D4 at the cysteinyl leukotriene receptor, in the human airway, preventing airway edema, smooth muscle contraction, and enhanced secretion of thick, viscous mucus. It is used in the treatment of asthma. (Chemical Entities of Biological Interest Ontology, CHEBI_126598)
Link: https://dgidb.org/results?searchType=drug&searchTerms=CINALUKAST
